# collagen type VIII trimer

Organism: Mus musculus
Source: Gene Ontology annotations
Aspect: cellular component
Evidence codes: IPI physical interaction; NAS non-traceable author statement; TAS traceable author statement

A collagen heterotrimer containing type VIII alpha chains; [alpha1(VIII)2]alpha2(VIII) and alpha1(VIII)[alpha2(VIII)]2 trimers have been observed; type VIII collagen triple helices associate to form regular hexagonal nets.

Genes annotated directly (2):
- Col8a1 (collagen, type VIII, alpha 1): part of, IPI PMID:12782141; TAS PMID:21421911; NAS PMID:29853175
- Col8a2 (collagen, type VIII, alpha 2): part of, TAS PMID:21421911; NAS PMID:29853175

Identifier: GO:0005591
Parent terms: is a network-forming collagen trimer; part of hexagonal collagen network
